regulation of nitrogen utilization
Saccharomyces cerevisiae S288C, Gene Ontology annotations

Any process that modulates the frequency, rate or extent of nitrogen utilization.

Identifier: GO:0006808
Parent terms: is a regulation of response to nutrient levels
Regulates: regulates nitrogen utilization
Child terms with annotated genes: nitrogen catabolite regulation of transcription (2)
Aspect: biological process
Evidence codes: IEA electronic annotation; IGI genetic interaction; IMP mutant phenotype; IPI physical interaction

Genes annotated directly (4):
- MKS1 (Mks1p): involved in, IMP PMID:10511541
- RSP5 (NEDD4 family E3 ubiquitin-protein ligase): involved in, IGI with NPR1 PMID:15247235
- URE2 (glutathione peroxidase): involved in, IMP PMID:8002570; IGI with GLN3 PMID:8755910; IPI with GLN3 PMID:8755910; IEA
- VID30 (glucose-induced degradation complex subunit VID30): involved in, IMP PMID:11356843

Further genes annotated to more specific terms (2):
GZF3, DAL80
